Organism: Candida dubliniensis CD36
Source: Gene Ontology annotations
Aspect: molecular function
Evidence codes: IEA electronic annotation

Genes annotated directly (1):
- CD36_71010 (uncharacterized protein): enables, IEA

Further genes annotated to more specific terms (7):
CD36_21520, NPD1, CD36_53820, CD36_10410, CDG1, CD36_20740, HQD2

GO term: oxidoreductase activity, acting on single donors with incorporation of molecular oxygen
Catalysis of an oxidation-reduction (redox) reaction in which hydrogen or electrons are transferred from one donor, and molecular oxygen is incorporated into a donor.
Identifier: GO:0016701
Parent terms: is a oxidoreductase activity
Child terms with annotated genes: oxidoreductase activity, acting on single donors with incorporation of molecular oxygen, incorporation of two atoms of oxygen (5); oxidoreductase activity, acting on single donors with incorporation of molecular oxygen, incorporation of one atom of oxygen (internal monooxygenases or internal mixed function oxidases) (1); inositol oxygenase activity (1)
